Organism: Mus musculus
Source: Gene Ontology annotations
Aspect: biological process
Evidence codes: IDA direct assay; IMP mutant phenotype; ISO sequence orthology

Genes annotated directly (5):
- Cd2ap (CD2-associated protein): acts upstream of or within, IMP PMID:30612599
- Comt (catechol-O-methyltransferase): acts upstream of or within, IMP PMID:22169008; IMP PMID:22688335
- Ctns (cystinosis, nephropathic): involved in, ISO
- Ednra (endothelin receptor type A): involved in, IMP PMID:27899487; IDA (part of glomerular filtration; part of podocyte differentiation) PMID:31402170
- Rhpn1 (rhophilin, Rho GTPase binding protein 1): acts upstream of or within, IMP PMID:25071083

GO term: renal albumin absorption
A renal system process in which albumin is taken up from the collecting ducts, glomerulus and proximal and distal loops of the nephron.
Identifier: GO:0097018
Parent terms: is a renal protein absorption
